L-cystine transport
Sus scrofa, Gene Ontology annotations

The directed movement of L-cystine (also known as dicysteine) into, out of or within a cell, or between cells, by means of some agent such as a transporter or pore.

Identifier: GO:0015811
Parent terms: is a sulfur amino acid transport; is a neutral amino acid transport; is a L-amino acid transport; is a modified amino acid transport
Aspect: biological process
Evidence codes: IEA electronic annotation

Genes annotated directly: involved in, IEA (5):
- SLC7A13 (solute carrier family 7 member 13)
- SLC7A11 (solute carrier family 7 member 11)
- SLC3A1 (solute carrier family 3 member 1)
- SLC1A4 (solute carrier family 1 member 4)
- CTNS (cystinosin, lysosomal cystine transporter)
